Organism: Danio rerio
Source: Gene Ontology annotations
Aspect: biological process
Evidence codes: IBA biological aspect of ancestor

Genes annotated directly (1):
- vamp7 (vesicle associated membrane protein 7): involved in, IBA

GO term: secretory granule-lysosome fusion
The cellular process that results in the fusion of secretory granules with lysosomes to form crinosomes.
Identifier: GO:0160156
Parent terms: is a vesicle fusion; part of crinophagy
